GO term: myosin I binding
Species: Candida dubliniensis CD36
Database: Gene Ontology annotations
Description: Binding to a class I myosin; myosin I heavy chains are single-headed, possess tails of various lengths, and do not self-associate into bipolar filaments.
Identifier: GO:0017024
Parent terms: is a myosin binding
Aspect: molecular function
Evidence codes: IEA electronic annotation

Genes annotated directly (1):
- CD36_70350 (uncharacterized protein): enables, IEA
